# FASTK (Fas activated serine/threonine kinase)

Organism: Homo sapiens
Source: KEA3, Cheng.PPI library
Content: binding partners compiled by Cheng and colleagues

Interacting proteins (6):
- CALCOCO2 (calcium binding and coiled-coil domain 2)
- CRK (CRK proto-oncogene, adaptor protein)
- MDFI (MyoD family inhibitor)
- RBPMS (RNA binding protein, mRNA processing factor)
- TIA1 (TIA1 cytotoxic granule associated RNA binding protein)
- TNKS2 (tankyrase 2)
